GOBP_STEM_CELL_DIFFERENTIATION
Mus musculus, MSigDB 2026.2.Mm, GO biological process

stem cell differentiation

Exact source: GO:0048863

Members (261):
Tbx5, Dhx36, Notch1, Htr2b, Mapk3, Edn1, Eif2ak2, Foxa1, Gpm6a, N4bp2l2, Cfl1, Hoxa7, Ece2, Trim6, Ercc2, Tal1, T, Cdk12, Batf, Hand2, Hnf1b, Rbbp4, Kat5, Shc4, Osr1,
Sox5, Dicer1, Mef2c, Mir125b-2, Mta3, Mir542, Ptprc, Mir99a, Cdk13, Msx2, Smad9, Six1, Bmp4, Mta2, Hoxd4, Ret, Hdac1, Tcf15, Srf, Ggt1, Sox2, Mir34a, Nfe2l2, Cdc42, Sema3c,
Ndufs6, Meox1, Sox10, Sfrp1, Chd2, Setd6, Lin28a, Yap1, Nrg1, Mllt3, Snai2, Kit, Ythdf2, Isl1, Mir130a, Foxo4, Ccnk, Pdcd6, Zscan4c, Setd2, Sox21, Otud5, Sox8, Prickle1, Sirt6,
Msi2, Ccdc88c, Gatad2b, A2m, Setd1a, Kbtbd8, Sox17, Nrp1, Foxc2, Pwp1, Smad1, Nkx2-5, Mir155, Kitl, Crxos, Trp63, Prdm4, Tfap2a, Lif, Esr1, Nolc1, Ctnnb1, Hnrnpu, Fn1, Mir137,
Myocd, Dnmt3l, Ltbp3, Gatad2a, Arb2a, Hes5, Stat3, Mta1, Hesx1, Rest, Fzd1, Pef1, Vsir, Msx1, Gsc, Hes1, Tcf7l1, Mir125a, Chd4, Gsk3b, Tgfb2, Trp53, Foxc1, Nudt21, Lrp6,
Ift80, Lama5, Cdk6, Klhl12, Ednra, Xrcc5, Lmbr1l, Tacstd2, Tbx1, Nr6a1, Cdh2, Mtf2, Tead2, Mapk1, Zscan10, Rbm24, Nr5a2, Smad5, Gfap, Wnt10a, Acvr1, Ap2a2, Smad4, Prkdc, Pitx2,
Gdnf, Tcof1, Ankrd11, Mir154, Ttyh1, Smo, Terc, Tbx2, Edn3, Fgf2, Wnt7b, Cited2, Kdm3a, Pdgfra, L3mbtl2, Fancb, Nelfb, Hoxb4, Sp7, Sox9, Gbx2, Ptn, Sema3a, Mbd3, Shh,
Ociad1, Fbxl17, Sema3f, Ufl1, Mir193b, Tmsb4x, Sox18, Fgf15, Abcg2, Ednrb, Pou5f1, Sema3d, Ell3, Hdac2, Phf5a, Mirlet7e, Zic3, Efnb1, Mir452, Mettl5, Aldh1a2, Folr1, Zeb2, Pax6, Sox6,
Mettl3, Tapt1, Pus7, Bmpr1a, Jarid2, Cyp26c1, Ncoa3, Nrp2, Etv4, Kdm4c, Tgfbr2, Eef1ece2, Wnt3, Epop, Mir181c, Pax3, Mir100, Nrtn, Ovol2, Hif1a, Eomes, Phactr4, Rbbp7, Nsun2, Pax2,
Mtch2, Bmpr2, Hhex, Zfp36l2, Esrrb, Rdh10, Epcam, Slc4a11, Fbxo21, Psmd11, Bmp7, Phf19, Mir125b-1, Cyp26a1, Hspa9, Jag1, Smyd5, Phox2b, Frzb, Mir126a, Runx2, Fgfr2, Pum1, Erbb4, Rbpj,
Nanog, Twist1, Zfp281, Ext1, Grem1, Wnt7a, Coro1c, Chd3, Lbh, Radil, Pdx1
